Organism: Mus musculus
Source: Gene Ontology annotations
Aspect: biological process
Evidence codes: IBA biological aspect of ancestor; IDA direct assay; IMP mutant phenotype; ISO sequence orthology; NAS non-traceable author statement

Genes annotated directly (9):
- Gsdme (gasdermin E): involved in, ISO
- Ulbp1 (UL16 binding protein 1): acts upstream of or within, IDA PMID:12645935
- Gzmc (granzyme C): acts upstream of or within, ISO
- Raet1b (retinoic acid early transcript beta): acts upstream of or within, IDA PMID:12645935
- Hrg (histidine-rich glycoprotein): involved in, IMP PMID:22348394; IBA; ISO
- Prf1 (perforin 1 (pore forming protein)): acts upstream of or within, ISO
- Gzmb (granzyme B): acts upstream of or within, ISO
- Cd40lg (CD40 ligand): involved in, ISO
- Xcl1 (chemokine (C motif) ligand 1): involved in, NAS PMID:9834111

Further genes annotated to more specific terms (17):
Cd160, Cd226, Cd24a, Crtam, Fbxo38, Hspd1, Il12a, Il12b, Klhl22, Klrk1, Mr1, Nectin2, Prkaa1, Pvr, Slc22a13, Ufl1, Ywhag

GO term: positive regulation of immune response to tumor cell
Any process that activates or increases the frequency, rate, or extent of an immune response to tumor cell.
Identifier: GO:0002839
Synonyms: positive regulation of immune response to tumour cell; up regulation of immune response to tumor cell; up-regulation of immune response to tumor cell; upregulation of immune response to tumor cell
Parent terms: is a positive regulation of response to tumor cell; is a regulation of immune response to tumor cell; is a positive regulation of immune response
Regulates: positively regulates immune response to tumor cell
Child terms with annotated genes: positive regulation of T cell mediated immune response to tumor cell (9); positive regulation of natural killer cell mediated immune response to tumor cell (8)
